Organism: Homo sapiens
Source: Harmonizome
curated annotations of genes with biological processes

ABCC5, LRP2, SLC19A1, SLC46A1 (folate transmembrane transport)
SLC1A4, SLC38A4, SLC38A5, SLC3A2, SLC7A8 (L-alanine transmembrane transport)
CIITA, EMILIN1, IL6, IL6R (negative regulation of collagen biosynthetic process; Any process that stops, prevents, or reduces the frequency, rate or extent of the chemical reactions and pathways resulting in the formation of collagen, any of a group of fibrous proteins of very high tensile strength that form the main component of connective tissue in animals. (Gene Ontology, GO_0032966))
ALDH2, NT5DC2, PARK7 (regulation of dopamine biosynthetic process; Any process that modulates the frequency, rate or extent of dopamine biosynthetic process. (Gene Ontology, GO_1903179))
SULF1 (regulation of prostatic bud formation; Any process that modulates the rate, frequency, or extent of prostatic bud formation, the morphogenetic process in which a region of the fetal urogenital sinus epithelium is specified to become the prostate, resulting in prostate bud outgrowth. (Gene Ontology, GO_0060685))
LARP7 (snRNA 2'-O-methylation)
RACK1, SHFL (negative regulation of translational frameshifting)
CXCL10, NEDD9, PADI2, SLC8B1 (regulation of lymphocyte chemotaxis; Any process that modulates the frequency, rate or extent of lymphocyte chemotaxis. (Gene Ontology, GO_1901623))
RTEL1 (regulation of telomeric loop disassembly)
ACOD1, AK9, CMPK1, ENTPD4, ENTPD5, ENTPD7 (UDP metabolic process; The chemical reactions and pathways involving UDP, uridine (5'-)diphosphate. (Gene Ontology, GO_0046048))
DICER1, LOC102724023, NOTCH1, RNF10, SKI, SOX11 (negative regulation of glial cell proliferation; Any process that stops or decreases the rate or extent of glial cell proliferation. (Gene Ontology, GO_0060253))
CORO1B, OCLN (protein localization to cell leading edge; A process in which a protein is transported to, or maintained in, a location within a cell leading edge. (Gene Ontology, GO_1902463))
CCL5 (regulation of chronic inflammatory response; Any process that modulates the frequency, rate, or extent of a chronic inflammatory response. (Gene Ontology, GO_0002676))
CAPRIN1, G3BP1, G3BP2, STYXL1, UBAP2L, USP32 (regulation of stress granule assembly)
ATAT1, FAH, HPD, IL4I1 (tyrosine catabolic process; The chemical reactions and pathways resulting in the breakdown of tyrosine, an aromatic amino acid, 2-amino-3-(4-hydroxyphenyl)propanoic acid. (Gene Ontology, GO_0006572))
DACT1 (negative regulation of beta-catenin-TCF complex assembly)
MYCBP2 (fatty acid primary amide biosynthetic process)
TEX14 (intercellular bridge organization; A process that is carried out at the cellular level which results in the assembly, arrangement of constituent parts, or disassembly of the intracellular bridge. An intracellular bridge is a direct link between the cytoplasms of sister cells that allows cells to communicate with one another. (Gene Ontology, GO_0043063))
EEF1D, NEMF (cytoplasmic translational elongation)
SLC25A32 (mitochondrial FAD transmembrane transport)
FBXO5 (negative regulation of DNA endoreduplication; Any process that stops, prevents, or reduces the frequency, rate or extent of DNA endoreduplication. (Gene Ontology, GO_0032876))
CDC73, DHX36, NCBP1, NCBP2 (positive regulation of mRNA 3'-end processing; Any process that activates or increases the frequency, rate or extent of mRNA 3'-end processing. (Gene Ontology, GO_0031442))
KDR (cellular response to hydrogen sulfide)
INSM1 (adrenal chromaffin cell differentiation; The process in which a relatively unspecialized cell acquires specialized structural and/or functional features of an adrenal chromaffin cell. An adrenal chromaffin cell is a neuroendocrine cell that stores epinephrine secretory vesicles. (Gene Ontology, GO_0061104))
SSB (nuclear histone mRNA catabolic process)
PELO (nonfunctional rRNA decay; An rRNA catabolic process that results in the targeted detection and degradation of aberrant rRNAs contained within translationally defective ribosomes, thereby acting as a quality-control system. (Gene Ontology, GO_0070651))
MRM1, MRM2, MRM3 (rRNA 2'-O-methylation; The addition of a methyl group to the 2'-oxygen atom of a nucleotide residue in an rRNA molecule during ribosome biogenesis. (Gene Ontology, GO_0000451))
APOE, ARHGEF15, NEUROD2, ROBO2, SLIT3, TLR2 (negative regulation of synapse organization)
GPLD1, MEF2C (regulation of alkaline phosphatase activity; Any process that modulates the frequency, rate or extent of alkaline phosphatase activity, the catalysis of the reaction: an orthophosphoric monoester + H2O = an alcohol + phosphate, with an alkaline pH optimum. (Gene Ontology, GO_0010692))
NUP98 (telomere tethering at nuclear periphery)

Collection: GO Biological Process Annotations 2025
